Organism: Mus musculus
Source: miEAA, miRWalk GO mature

microRNAs (1):
- mmu-miR-103-3p

microRNA set: GO0051602 response to electrical stimulus
